Organism: Homo sapiens
Source: Harmonizome dataset Pathway Commons Protein-Protein Interactions
Set type: interacting protein
Association: protein-protein associations from low-throughput or high-throughput protein-protein interaction data
Measurement: association by data aggregation

Genes (5):
GPSM1 GPSM2 PARD3B LNX1 PARD3

Gene list: INSC
inscuteable homolog (Drosophila). In Drosophila, neuroblasts divide asymmetrically into another neuroblast at the apical side and a smaller ganglion mother cell on the basal side. Cell polarization is precisely regulated by 2 apically localized multiprotein signaling complexes that are tethered by Inscuteable, which regulates their apical localization (Izaki et al., 2006 [PubMed 16458856]).[supplied by OMIM, Mar 2008] (NCBI Entrez Gene Database, 387755)
Link: http://www.ncbi.nlm.nih.gov/gene/387755
